developmental and epileptic encephalopathy 46
Danio rerio, Alliance of Genome Resources disease annotations

A developmental and epileptic encephalopathy characterized by onset in the first months or years of life of intractable seizures, global developmental delay, failure to thrive, hypotonia, hyperreflexia, and variably impaired intellectual development that has material basis in heterozygous mutation in the GRIN2D gene on chromosome 19q13.

Identifier: DOID:0080456
Synonyms: DEE46; early infantile epileptic encephalopathy 46; EIEE46; GRIN2D-RELATED CONDITION
Parent terms: is a early infantile epileptic encephalopathy; is a autosomal dominant disease; is a developmental and epileptic encephalopathy
Evidence codes: IEA electronic annotation

Associated genes (1):
- grin2da (glutamate ionotropic receptor NMDA type subunit 2D a): implicated via orthology, IEA based on GRIN2D (Hsa), Grin2d (Mmu)
